Organism: Arabidopsis thaliana
Source: Plant Cistrome DAP-seq (O'Malley et al. 2016)
Assay: DAP-seq on PCR-amplified, unmethylated leaf genomic DNA
Peaks: 10723
Target rule: peak summit from 1,000 bp upstream to 200 bp downstream of the gene start

Genes with a peak near their start (2820):
VEL1, AT5G11600, AT5G25080, AT4G09190, XRCC2, AT4G02055, CYP77A5P, AT2G03667, RABA1b, ATJ6, AT4G27870, AT4G18530, PHS1, AT3G02790, AT2G35580, AT3G17155, AT5G10340, AT5G45410, DWA1, AGT2, SUC2, AT4G19500, AT4G15053, AT4G16695, AT5G17360,
AT2G38920, AT1G67060, MIR842, AT1G05770, AT2G41710, AT3G08920, AT1G05780, AT3G52530, AT1G67210, AT2G24735, AT5G52450, AT1G74205, CYCP1;1, AT1G11765, PGI1, AT1G19210, NPY5, AT2G23060, AT4G04370, AT3G16670, AT3G20620, AT5G64690, AT1G05310, POM1, RPS6,
AT3G55940, AT1G78930, AT3G09585, PPa4, AT1G61860, CIPK23, AT1G09150, AT2G02410, AT3G26010, DHNAT1, AT1G13880, AT3G29270, PHT1;8, AT3G47836, MIR472, AT3G49550, SOT12, RGP4, AT5G64505, FDM5, EEL, EGY1, AT1G14060, CHL-CPN10, AT5G51845,
SMP2, AT5G01542, AT2G20010, AT2G17140, VDAC2, AT3G03790, AT3G57060, OPS, AT1G65342, PUP10, MIR399f, KCS17, SULTR3;4, AT5G43950, AT3G29830, AT3G22142, AT4G18220, AT1G14460, ALN, 4CL8, AT5G37410, AT1G22600, AT1G12960, SKL2, AT2G41870,
AT2G38800, MES16, AT4G15690, GC1, ALA2, PGK, LAG1, AT2G42885, NOI, DHS, AT5G11490, PHF1, AT3G50550, AT1G18420, AT4G36640, AT1G48560, EIF2 ALPHA, AT4G15740, AT5G45560, AT5G63130, AT3G59210, MYB120, NAS3, EMB2762, AT5G51440,
TRM9, AT2G32880, VPS2.2, ABCC14, AT3G26612, ATMRK1, AT3G03370, AT1G63206, GAD5, GSL1, LecRK-I.9, PGIP2, UMAMIT9, PAP6, PCNA1, AT2G40660, AT3G20362, BZIP60, LCBK2, AT1G51130, AT2G29995, AT5G20790, AT2G19060, AT5G56325, AT5G11250,
AT5G15180, AT1G56020, AT3G50320, AT1G04000, AT1G14070, PSAH2, AT4G18520, AT4G19800, AT4G19520, AT4G03450, AT1G69340, AT5G49525, AT2G39500, AT4G33770, SIGE, AT3G53960, LACS8, MEE49, AT1G69330, AT3G57480, AT5G58880, MEE26, AT2G40350, AT1G05330, CDC6,
DEG7, AT3G27270, AT1G20570, SUVH2, AT1G54530, AT2G28140, AT2G29810, G6PD4, AT5G22890, RTFL12, AT4G08460, COBL6, FAP2, AT5G11290, SOG1, MIR447a, AT1G52930, AT1G17615, ABO1, AT5G06890, AT1G52130, IQD19, BGLU11, AT1G16930, AT3G50090,
AT1G51610, AT5G40810, XTH10, AT3G44510, AT5G66817, MLH1, AT1G80320, AT5G13090, AT3G45540, AT1G21500, AT5G51730, RPA1A, AT5G26290, GPX8, ARR15, AT1G23940, AT3G09570, CERK1, FNR2, AT5G67510, NF-YA9, SULTR1;3, AT1G18210, AT1G64530, AT1G75295,
AT4G05590, IAA15, AT3G28956, AT2G44040, AT2G36700, AT2G17190, KNATM, AT2G37880, PHYC, SPD1, NACA5, AT3G62650, RAB28, NUP1, AT3G02250, AT2G34740, AT2G17150, AT5G41614, AT3G18215, AT1G25550, NET2C, PAC1, GLU2, AT5G60700, MGT9,
ILR2, CML30, AT3G45660, AT3G42150, AT5G54890, AT2G18910, AT2G14810, AT2G47610, AT3G46850, NRPB9A, GSK1, AT4G34360, AT5G09910, CNGC18, AT2G17650, AT3G14170, ERD5, AT1G32780, SEP1, AT1G68700, AT1G54840, RAB1A, AT1G04480, PLA2-GAMMA, MGD2,
RSW10, MORF4, AT3G14670, AT4G12930, AT4G20420, AT2G39320, NRS/ER, IMS2, CM3, AT1G26140, CAT3, AT2G41200, APG10, RTM1, AT2G43500, AT1G48390, UGLYAH, AT5G09445, YSL7, AT1G28870, PBP1, AT2G36320, PLAT3, AT5G24890, AT3G28550,
MLO2, ATMND1, AT5G63690, AT5G08220, AT2G18245, RLK, AT4G33560, AT4G02715, AT1G74940, BPS2, TAF7, AT1G03687, MS2, AT5G16280, AT3G01030, AT5G13660, VRN5, RTM2, AT3G23600, AT5G60430, STN8, AT4G32750, PHT1;4, AT1G60095, AT4G19370,
AT1G31335, AT3G24580, MIR169k, SAP5, VIT1, MIR865, AT4G25410, RAB1C, AT4G02840, emb2394, AT2G24700, AT5G61445, AT3G53402, AT2G41120, NHX8, AT5G54550, AT1G23120, AT1G71410, MCC1, PIP2E, AT4G01023, UBP22, SAUR24, AT2G42140, UBP10,
AT5G66830, AT5G37270, AT1G23510, SBT4.12, AT3G56310, ATRER1A, PCR11, emb1644, AT5G46660, CYP705A6, AT1G63280, AT3G15040, AT3G50300, SYD, AT2G33815, AT4G03965, ADF3, AT1G15900, AT3G59570, PDE345, AT3G45555, AT3G59300, AT4G36980, MYB62, NRAMP2,
LAS, AT3G10815, AT3G01570, PAT2, AT2G05185, PGR5-LIKE A, CRF1, AT4G21216, XID, BG5, MYB83, NGA3, PHT1;1, AT2G42150, CHC1, OPT2, AT1G64100, BKI1, AT1G52710, AT2G03770, MIR867, AT5G53750, AT1G49460, AT3G26960, AT3G09030,
GXM2, GDH3, CEN2, SPX1, AT1G11490, AT5G14050, AT3G16712, TBL42, AT2G37478, AT1G18410, AT5G66985, AT5G16130, ATK4, AT1G17450, AT3G05936, AT4G16230, IMPA-5, AT5G56865, AT4G00500, RBCS3B, AT5G58950, AT3G44070, UMAMIT23, AT2G18670, AT2G01600,
AT1G29540, AT4G19045, VRN2, FBA8, CYP79C1, HEC2, CCR1, AT5G61390, ZAT, AT1G18486, HCF173, SRF3, AT4G16540, AT5G11620, AT3G28040, AT5G40530, AT4G18205, AT1G28530, AT5G15950, EMB2217, AT3G15358, AMT1;5, PC-MYB1, UGT73C7, FBD1,
AT3G08030, AT4G03115, GSTL1, AT3G43623, AT5G01130, AT2G46630, AT4G17350, AT1G49730, AT5G12970, AT3G61790, AT4G28340, VAR1, AT2G27390, AT4G16470, AT1G24360, SLK3, AT2G01275, AT3G17560, AT4G26670, TT7, AT3G45180, AT1G23170, GSTL2, UMAMIT38, AT2G25625,
AT1G67455, AT4G28350, AT3G12180, WIH1, THA2, AT4G38250, AT3G49725, AT1G49000, GC4, AT3G57157, AT5G60940, AT5G24735, AT1G76280, ACR6, AT4G22120, NTMC2T5.1, AT4G32700, AT2G31490, AT2G24670, AT2G18530, AT1G02030, AT5G54090, AT2G23321, NAGS2, MAM1,
DER1, AT2G01160, AT5G57400, AT1G74250, AT5G62560, NDC1, AT2G33250, AT3G03000, SNRK2.3, AT4G27435, CKX2, AT1G57670, AT1G61750, AT3G50200, AT4G15670, AT5G49710, AGL28, AT1G63480, AT1G77910, AT5G08450, SAUL1, AT1G70020, AT3G03776, IMPA-2, AT5G43680,
TMN6, UGT71C2, G3Pp3, ATGA2OX1, AT4G01170, AT1G11320, AT2G41130, CPR1, SAUR27, AT5G37570, SCL33, AT2G10450, AT2G23950, AT3G09340, AT5G55380, AT5G20670, AT1G74220, MEE39, MYB69, AT3G53065, AT5G07420, AT3G55960, AT5G02970, GDPD5, VPS28-1,
AT3G13525, MAP70-3, AT3G01311, PAO1, HSF1, AT1G49220, CSLB06, AT1G19376, AT5G25580, AT4G17483, AT1G29140, AT3G50373, AT1G06750, ATE1, LpxD2, AT3G25400, AT3G15080, RLP16, AT3G50800, AT1G30550, AT5G54700, AT1G52720, PAP14, AT3G20980, TFIIB,
AT4G34330, ATK3, AT1G45230, AT4G00390, AT1G15030, AT2G02520, AT4G29970, AT1G21738, MIR835, AT3G57980, AT5G20180, TOPP6, EGL3, AT2G37890, AT1G19715, AT2G03010, AT3G44830, HB22, AT2G13272, FH, AT1G21350, AT2G36500, AT2G24600, GDU2, TRA2,
AT5G36190, RAD23A, RBL1, PUP7, BZIP25, AT5G48480, PPa2, CLPP4, AT3G19780, KINESIN-12B, AT5G37667, AT1G04840, ACHT3, AT3G01260, ABCB23, SYTA, HOL2, AT4G24950, AT1G01100, LUL3, AT1G17160, AT1G08790, AT2G32870, mMDH2, AT5G51630,
AT4G10695, EMB2775, SPX2, MC1, AT2G01023, AT5G08415, AT3G30345, MLP34, ADS1, AT5G15175, AT3G49820, AT1G29530, AT1G20790, IKU1, AT4G23760, NAP57, AT1G22230, AT5G40470, AT5G63340, AT5G39250, SRT2, UDG4, AT1G29210, AT1G78400, AT2G33255,
PMI1, AT2G32050, AT5G40405, AT5G15360, GGT1, XTH28, PTAC6, AtVEX1, AT4G18950, AT5G60080, ATCSLB05, ECA4, AT3G57970, AT5G15480, AT4G00670, AT2G42550, TRM23, NHX4, AT1G68180, NOP10, AT4G32785, AT4G25620, CP12-3, AT5G18630, AT5G61220,
AT1G70430, CYP71B25, AT5G51780, HMT-1, AT1G68670, AT2G25370, MSP2, FBA2, AT5G47860, AT5G40520, TIM44-1, AT5G60963, NUDT16, BTI1, NUC-L2, AT4G12830, RDH2, AT2G15710, AT3G13224, SNC4, AT3G27140, AT4G35690, AT5G14260, PGSIP3, ABA2,
AT5G53830, AT3G03280, AT3G06330, AT5G28300, Cand1, AT3G13223, SR1, AT4G39970, AT4G32342, AT5G44973, AT2G38180, AT5G50990, AT5G47928, AT4G30040, SKIP3, CRTISO, AT1G72510, LIS, AT4G35110, AT3G53310, SAG13, ENOC, AT1G02210, RPT2b, AT5G56160,
AT4G33830, AT2G01740, AT1G09935, AT3G18170, AT3G16740, AT5G26990, AT4G39986, FMN/FHY, AT5G03545, MYR2, AT5G15030, CCOAMT, AT1G71810, CSLD4, PAP19, TT1, AHP1, PNC2, AT1G64360, AT1G19086, AT4G12090, TGA1, AT5G62860, LTO1, LCR62,
AT4G32265, AT1G05520, NAC069, SCRL4, AT3G55930, EMB2804, AT2G22030, AT5G03445, AT5G40270, AT3G45620, YSL1, AT1G68030, AT2G04170, SYP61, AT3G21790, AGO9, AT2G15110, AT2G32885, AT4G24170, AT5G19840, TUB7, AT2G41360, ATM1, AT1G43630, NF-YA5,
MIR169f, AT5G03330, GK-1, YUC1, AT3G60690, AT4G17620, AT3G51020, AT4G39050, AT3G25570, AT5G57890, AT5G60590, GPT2, DUO1, AT3G07150, BETA-TIP, PCME, AT1G10000, AT1G67875, AT1G78480, PEPC1, ARFB1B, AT3G23420, AT5G44690, AT3G22970, AT4G26960,
MIR169h, AT1G71850, sks3, MGT2, NOXY2, AT1G22510, MBD3, AT1G55840, EDA30, AT2G28440, AT4G38900, MLO9, AT4G24430, AT1G72350, MIR156f, ATUBC2-1, AT5G63070, AT3G25790, ERD9, VPS26A, AT4G11550, ECT5, AT2G20210, PMD1, AT3G50520,
RAB8, AT5G48440, AT4G23885, PAH1, AT3G12775, AT5G39600, AT3G50620, AT5G61310, AT4G37110, AT5G63063, FAR7, AT4G26180, AT4G11990, AT1G20940, CYTC-1, SBH1, GDPD3, AT3G53560, AT4G20980, AT1G06810, SRO2, PAPS2, AT3G58320, CCA1, AT4G14500,
AT3G21600, AT5G49320, ECT4, AT3G50835, AT5G25300, AT3G15630, AT5G28420, AT1G61165, ZPR1, AT5G57330, AT4G08176, MSS3, APG7, AT5G42530, HTB4, ATDUF1, AT2G25770, AT4G10730, AT2G25730, AT5G22870, MIOX5, HGL1, LIN2, AT1G52330, AT2G21185,
AT3G51075, AT5G38212, AT1G57570, PGSIP6, AT3G23300, AT5G50350, AT2G43120, AT5G15725, AT5G53045, AT1G72480, IDA, GDH2, GUS1, AT5G58020, AT1G58007, CAF1, AT5G55690, CDS5, GT2, AT2G38820, AT5G39240, AT2G43180, CLPB3, AT2G30430, ABCG20,
AT5G14560, COR15A, AT2G29770, AT5G22610, LBD2, OTP81, AT1G36095, AT3G15120, AT2G17680, AT3G19800, SUB1, AT5G64735, AT2G37470, CRF11, AT2G05590, AT1G75200, AT3G48980, AT1G32225, AT1G68160, AT1G75360, AT4G26450, OTP43, ACR4, AT4G22265, AT3G23900,
OPT1, AT5G47440, BPM2, PPCK2, AT5G41401, AT1G30016, YUC5, AT5G60964, AT1G79130, SCRL20, AT1G78150, AT3G46990, AT5G05910, scpl35, LRX2, GDI, ABCA4, AT1G30470, AT1G21370, AT5G38570, AFP1, AT2G18193, SDH7, APR1, AT4G14548,
BFN1, VDD, ML5, AT1G68680, AT3G62810, AT5G38440, AT3G58676, AT2G34540, AMT2, AT4G31620, AT5G54095, ALE1, CYP88A3, AT5G66558, AT1G60340, AT1G62421, B120, AT2G38544, AT3G58860, PHB5, LLG1, AT3G56760, AT4G32350, AT4G02180, AT1G06830,
AT4G02405, AT5G45640, AT2G06500, AT5G40320, AT1G03670, AT5G28740, AT1G68820, AT3G24510, AT5G27530, AT1G80500, AT1G53290, AT1G16870, PAP21, AT1G68230, AT1G15240, AT3G05220, AT4G34670, AT2G34380, CYP718, AT1G57720, AT3G01572, CPK27, UREG, MIR156b, AT5G19900,
ACA1, AT1G05410, AT2G38330, MPK2, CHX19, CIPK15, AT5G53880, AT5G47790, AT2G44000, ER, AT2G43110, AT5G14600, AT4G15630, AT4G34950, PFD1, AT4G10400, BCA6, AT3G45880, AT5G39471, AT3G52748, AT5G49060, GATA1, PIMT1, LHCB4.1, PDLP3,
AT4G26990, AT2G47740, SMT1, scpl31, AT4G31985, AT1G45165, AT2G29590, AT1G06900, PUB24, AT5G28190, AT1G15885, AT2G41330, AT4G33910, CUL1, AT2G23450, AT5G67050, AT5G38070, FTSH12, NRPB7, AT2G20590, scpl18, AT4G25610, AT5G53730, AT1G28860, AT5G35460,
AT1G55700, BFT, AT2G33260, TCX2, AT3G03580, PHYB, AT5G24180, RTFL4, AT1G69523, AT1G71290, AT4G16630, AT1G52790, AT5G41660, AT5G42053, AT1G18490, MIR399a, AT3G10210, TIN1, MRU1, AT4G00520, TBL21, AT1G68040, AT3G47670, HO2, ALY3,
AT3G14700, AT3G25573, AT3G04900, AT2G41640, AT4G28703, AT1G07750, AT4G37250, AT1G15045, AT3G11150, AT3G05540, AT1G33900, PDLP7, AT5G48835, AT1G28580, WRKY53, AT1G01400, ACD1-LIKE, AT3G25750, AT4G00755, PSD1, AT2G40008, AT1G34060, AT1G12810, AT1G63660, AT4G22760,
AT3G29375, AT2G01900, SAMC2, AT3G21295, SDG14, AT5G35640, IDN2, CPN60B, AT1G23650, AT1G15410, AT2G43140, AT5G17470, AT1G29070, AT4G14170, AT1G23460, SRG3, AT2G04045, AT3G28430, UGT72E2, FRO2, LPA2, TRM14, AT4G10130, AT1G51200, AT3G56830,
AT2G18590, BIG, AT4G22050, CCT, MEF19, AT3G44090, AT3G51930, AT3G09590, AT2G35859, AT2G32840, GATA3, BETA-OHASE 2, AT2G23755, AT1G55220, AT1G04350, AT3G01960, MTM2, UBC34, LCR30, AT1G13448, AT1G26650, AT5G66562, NRT2.3, AT4G05270, NRT2.2,
UGT76E11, AT2G26210, AT5G67630, AT4G02300, AT1G71500, AT1G56700, AT1G20735, AT5G12360, AT5G50940, AT5G26800, AT4G29490, AT3G10195, AT5G54148, MBR1, BBX12, AT1G76530, TOC33, AT5G13720, AT1G67170, ARA4, AT5G16960, SQE2, AT2G27770, CSLC12, XTH14,
AT3G57720, AT5G08600, PCS1, CRK8, PIA1, AT2G33090, BAM1, MIR863, AT1G52800, AT4G12360, AT3G42148, AT5G59080, PHP, MIR156e, AT1G33010, AT3G25240, ROC7, ALMT12, AT3G16020, PLDP2, SQD1, AT3G46070, TDP1, AT1G12030, KIWI,
AIL7, AT4G30830, AT3G23245, AT5G59450, ZPR3, PUP14, AT3G07450, AT1G66110, AT5G25000, AT1G54070, AT1G77620, AT1G67950, AT2G31035, AT2G19050, AT4G36580, XTH2, AT3G03170, AT4G03570, GLIP6, P1R3, AT1G80325, AT4G14250, LBD24, AT5G42560, AT5G55125,
SEP4, AT1G79480, HB52, CAX11, AT1G80120, AT1G30290, ACLA-3, PGDH, IDH2, AT1G73600, AT1G29965, AT5G51880, AT4G10140, ZKT, AT1G67820, AT3G09360, AT5G32450, AT2G33320, AT1G12660, AT5G06800, AT3G10415, AT4G24730, AT5G04386, AIG2L, HEN1,
AT3G52302, AT3G22570, HUB2, AT4G12810, AT1G12620, LEA18, WNK1, AT1G01770, CER7, AT3G29720, ELF4-L4, AT1G22190, UBQ13, MIR169n, KCS11, AT3G22580, AT5G65900, AT5G45020, FAAH, TUB2, UPS1, AT4G14300, AT1G54575, AT1G10120, TAFII15,
AT2G16040, AT1G31410, SEOR1, MIR159c, TTA2, AT4G04972, AT5G13240, ROC5, AT1G50100, MEE23, AT1G67930, IAA19, AT5G08391, GATL3, PPC2, AT3G07820, AT3G09850, AT5G56790, AT5G40847, AT3G61280, AT5G58400, NET3C, RLP50, AT2G17060, CYP71A13,
AT5G38820, DRB4, AT4G14270, AT3G09580, AT1G79210, AT5G64670, SAPX, GLX2-5, AT2G41945, AAK6, AT2G11852, AT5G46915, AT5G49690, AT3G57062, AT5G56570, AT3G25233, AT4G27640, AT1G12938, MYB84, AT2G13295, AT3G02650, AT4G13992, AT4G01210, AT4G25510, AT5G08300,
AT5G16330, AT3G43940, AT4G26980, AT3G28190, AT4G00305, AT4G16835, AT2G34580, AT2G40760, AT4G18375, MT1B, GLDP1, AT2G32970, TBL4, AT1G01760, ARF1, AT1G17930, TBL18, AT1G24320, AT1G71280, AT3G45245, AT5G39380, AT3G50590, CLPR4, AT3G61340, CHL,
RAN3, PGP1, AT4G13110, AT1G69020, AT2G33550, VPS15, AT3G09860, AT1G80130, AT1G48325, NUDT8, AT3G52870, AT2G38740, AT1G77815, EMB3131, AT2G27260, AT2G40460, AT3G12370, AT1G36510, AT5G08250, AT3G60750, AT3G44755, AT3G43950, LPPepsilon2, XI-I, FLA9,
AT3G59510, AT2G37480, AT1G55070, AT4G08360, PHT4;3, AT1G72020, MT3, scpl23, HHP4, FHL, ABCC5, AT4G03610, AT1G17030, AT4G37170, UBP2, AT3G27860, EMB2219, RAN-1, AT4G36850, AT1G48912, AT1G23110, AT5G41380, AT1G03515, DEG15, AT5G21222,
ARO3, CHR17, AT1G30300, AT1G08580, AT1G03022, AT2G43450, CIPK19, AT5G46140, AT3G15710, AT1G48580, PHT3;1, PRA1.G1, ERF1, CYCP3;2, RLP3, AT1G19160, AT3G46666, AT4G17680, SDR4, SNAP30, AT1G60783, AT3G52920, HSFA1E, AT1G55820, AT1G07705,
AT1G19290, RTM3, AT3G13857, AGL65, AT1G19170, CEL5, RAP2.2, AT3G53360, MMT, SIR, ALDH2B7, AT4G01575, AT5G22600, AAP4, CYP71B4, AT3G42390, AT1G30880, AT2G16050, MRD1, AT2G43780, CYS1, AT4G27050, CRF3, AT3G01313, pBRP2,
U2B'', FUS9, AT4G32760, MAP18, AT2G37730, AT2G28105, AT2G22155, MSH5, AT3G20978, AT4G16030, AT3G12640, U6-1, AT4G39630, AT4G18500, AGL97, AT3G53740, ADH1, HSP90.1, DXR, UBC29, AT5G64710, ALA3, AT3G58290, AT2G28430, LST8-1,
PHT1;9, GATA10, ATL63, AT3G27880, EMB2107, CLV3, RABB1C, AT3G49307, PAP24, AT1G54240, BBD1, AT2G16016, AT1G30455, TET11, AT1G34200, ATL4, AT5G35430, IMD3, AT5G67490, CPK26, AT1G54880, A/N-InvB, AT5G62820, AT2G38240, AT1G54050,
SYNC1, AT1G67855, RRC1, AT3G61800, SYP41, MIND, AT5G53205, SEX4, Cand3, AT5G23370, AT3G13845, AT3G13600, AT3G07940, AT4G26350, AT5G25850, MYB113, ACT7, CHR4, GSTF10, AT4G28430, AT1G74280, GR-RBP5, AT5G08750, SAD2, AT1G71520,
SEP2, IPMI2, CIP1, OTP82, AT1G54650, AT5G37930, AT3G24542, BGAL17, AT5G40690, AT5G49530, AT3G48480, AT1G60590, AT1G04780, SDG40, UGT76E12, GS1, AT3G06335, AT5G56670, LOG2, AT1G76510, PRL, AT3G61410, AT5G14390, AT1G28240, ANNAT1,
AT5G15948, AT4G13030, SPX4, AT3G15930, PP2C5, AT3G13120, AT1G66900, EXO70A3, AT2G14878, AT3G03240, AT5G66560, AT3G50340, AT2G17170, PLL5, AT4G16380, AT1G45332, AT1G54020, AT3G10820, SCPL19, AT1G23640, PCNA2, HYP1, AT5G13410, AT5G27460, AT1G78140,
AT4G26965, AT1G15015, NDA2, AT5G63940, DGD1, AT3G07480, SDG37, MYB82, ZFP5, VLN2, AT5G46020, AT3G07400, AT3G28243, AT5G05520, AT2G45610, AT5G42470, SAG18, BIL4, AT2G07362, AT3G22040, MUTE, AT4G38670, AT2G17880, AT1G09995, XIP1,
AT3G43550, AT1G03020, AT3G21620, AT1G31870, AT1G53420, PP7, AT4G30260, HDR, AT2G41190, AT1G63600, AT4G26542, AT1G20820, NAM, AT5G56368, AT4G19160, AT2G18240, AT5G38580, TPX2, AT5G03660, AT1G14960, AT3G60470, PAP10, AT5G19175, P58IPK, AT3G56130,
AT1G23160, AT1G08165, AT4G37175, AT5G24460, PGM2, AT1G48090, PMEI5, NBS1, AT5G20447, AT5G20640, UCH3, MEE51, AT5G52530, AT1G12423, AT1G01073, AT5G18190, ATG8B, ARFA1F, BT1, AT3G22250, AT2G30540, AT5G47190, ENODL9, AT1G77560, AT4G38200,
AT5G02960, DEG14, RALFL19, HPL1, AT5G37890, AT4G26005, AT1G24440, RPK1, AT5G11416, AT5G48790, ATPMEPCRD, RHD4, AO4, AT5G44470, FER1, ATTRX4, PGL2, AT5G61540, AT2G34530, AT1G19000, AT5G54930, AT5G37960, AT1G22470, DSS1(V), SAR1,
AT1G49230, MYB60, CDS2, BCAT7, AT2G28780, AT4G15650, COX15, NRPB10, AT5G38940, AT1G71695, NHL8, AT1G71000, AT4G39290, EIF4B2, AT3G58730, AT1G76550, AT3G06210, AT3G60410, VSP2, AT4G14490, AT1G75210, AT2G10975, AT4G36520, AT1G09230, AT3G54290,
AT5G25640, PRXQ, AT3G49055, AT2G39910, AT3G55760, DJ1C, AT2G16595, AT4G16400, AT1G27435, CYP93D1, LZF1, ABCC3, AT1G53410, GDPD2, AT3G17380, SIRANBP, MAB1, AT2G26690, AT4G11985, UBQ10, AT5G21130, AT4G35710, AT4G11030, VLN5, AT3G44280,
AT1G23350, AT5G49015, LBD14, HSP18.2, AT4G14290, AT3G54440, PSP, AT3G06610, FSD3, SNRK2.7, AT3G62930, AT3G48275, AT5G35110, ZFN1, AT5G16610, AT5G17073, AT1G75340, AT2G30530, AT2G27430, THO1, NRT2.6, AT1G20135, CB5-E, SYP42, AT3G10200,
AT2G36970, AT3G46950, AT1G16025, AT3G05500, CYP71B35, AT1G21010, AT4G17200, RL5, AT1G17790, LBD35, AT2G41790, AT1G67870, AT1G15120, AT3G58130, bHLH39, NF-YB12, AT1G55630, AT4G12600, TPS12, AT2G40120, AT5G66310, AT4G26620, SNZ, AT3G04640, AT1G03940,
PMR6, AT1G51030, OLI2, AT4G33280, AT3G17370, AT2G23390, AT1G27860, GATA14, AT2G25530, AT3G11320, PAB1, AAP8, AT1G07440, DYW1, AT1G04300, AT2G44210, AT3G13840, ECR1, NPC4, PERK8, AT2G35070, ASIL1, AT5G64500, AT1G26762, AT1G70030,
AT5G59270, AT3G28958, AT3G04650, AT1G33940, MGDC, AT1G70505, AGD11, AT3G26539, AT5G52580, AT2G11200, AT1G52857, AT1G05894, AT1G56612, UTR6, AT3G14710, AT2G35736, ARAB-1, AT1G20360, AT5G21910, AT4G15680, AT3G18350, PWP2, HAK5, AT5G62720, MYB12,
AT3G03456, AT4G14251, AT2G11891, MAC5A, GATA19, AT1G34480, AT59, AT3G12880, AT1G21835, AT4G34500, AT1G62210, AT4G31680, MGP1, AT4G26010, PPa3, AT3G03080, AT3G10440, NF-YA7, GPCR, AT5G63240, AT2G23118, MPK12, AT3G08990, AT3G57750, AT3G43890,
AT5G47490, AT1G74330, AT4G17830, AT1G13605, LCR59, AT3G49020, AT1G20810, CLPR1, GH3.3, AT2G14830, ADK, AT3G53840, AT5G04700, CHAT, XYL4, KUP3, AT3G04903, TGA3, AT1G14930, AT5G65015, AT4G14260, PDIL1-2, AT5G10970, AT5G03944, AT3G14390,
AT4G09360, AT5G24316, DRIP1, AT5G41850, GAUT6, AT4G17720, Fes1A, AT5G65030, MAPKKK19, TBL35, AT4G18670, AGL41, EICBP.B, AT4G37608, TCP-1, AT5G52680, PUB23, AT2G44260, AT2G21930, AT4G12220, SPT16, AT2G33950, AT3G44810, LCR17, NADK2,
GPS1, AT3G48460, AT5G35631, BGLU19, AT1G15150, HRD, AT3G19910, AT5G50335, OEP16-1, PKS1, AT1G15350, AT1G33220, FAC19, AT5G11430, XTH19, UPS2, MIR169m, AT5G54340, AT5G05250, AT3G22968, CYP91A2, MIR168a, AT2G25910, PK3, PCS2,
AT2G19350, MAPKKK14, AT4G22753, AT2G17160, AT3G62010, TET2, AUF1, CDC48B, AT4G10010, AT1G79150, AT4G28990, AT5G61510, TRM31, AT4G00238, AT4G33810, SHT, AT3G45900, AT2G40240, ROPGEF1, MIR395e, AT1G15330, AT1G48650, AT4G15715, AT1G76350, MBD10,
AT2G46140, SERK4, AT1G03030, AT5G11850, PLA-I{gamma}1, AT4G09130, AT1G20680, AT5G18250, AT1G09640, SCE1, AT1G23410, UGT80B1, AT2G23020, NAPRT1, AT1G51380, AT4G19110, AT3G12620, AT4G30310, AT5G54790, AT3G20365, APT4, AT3G57710, AT2G21920, JAL31, AT2G44320,
RWA2, AT2G33010, INDH, CYP705A3, FLD, AT3G56590, RPL3P, AT1G67600, AT5G05985, U2AF35B, UNE14, AT2G40230, AT3G55710, AT3G59480, LCD1, AT4G05340, AT4G33130, AT3G11470, OSB3, AT4G34810, AT1G02150, AT4G25150, AT3G26630, AT5G66290, AT5G42610,
LUP2, AT2G17280, SLD1, AT3G58600, AT4G27250, AT5G66564, VAMP723, GOS11, CAM1, SSP, GATA15, MED21, MIR172c, AT3G28250, PLA2-BETA, AT5G55510, AT1G26200, AT2G02050, FLA20, ORC4, AT5G48800, AT5G01320, BGLU28, AT5G50423, BCAT-2,
FRS7, AT2G14660, U4.2, AT1G20670, AT3G21380, AT1G65483, PFA-DSP1, EXPA18, AT1G45403, EMB2799, PEX11C, AT4G00590, LRL3, LCR37, DGAT2, AT4G23970, AT1G02391, DPMS3, AT5G63740, AT5G11080, PLDALPHA3, AT1G14640, AT2G40745, AT1G07485, AT4G13575,
AT1G55750, AT5G12880, AT5G11660, AT3G07710, AT5G42825, ILL1, UBC28, AT4G33945, NRPD2B, AT1G09280, AT1G72890, RLP29, AT2G27080, AT1G62863, AT5G25750, CaS, AT5G41430, AT2G34585, PP2A-2, AT2G22460, AT2G37320, SUVH3, AT1G13750, AT5G09540, AT2G18196,
SR30, AT5G09620, AT1G16705, AT5G27440, AT3G16840, AT5G64820, AT1G71370, UPM1, AT3G13672, RALFL25, AT2G34123, CRK25, DCP5-L, AT1G15450, SPX3, AT1G75890, AT1G32930, AT3G25720, AT1G18050, ARF16, AT5G66567, AT2G03505, AT3G24332, AT3G01230, AT1G80940,
AT2G22400, AT5G04885, SAL2, AT3G47675, AT5G20870, ARFB1A, AT2G33006, AT1G29830, AT4G25870, AT3G03272, SEN1, AT3G30841, UGT84A3, AT4G38340, AT1G72900, PRR9, AT1G56350, AT1G74270, YLMG2, AT3G45910, AT1G70949, AT5G37790, GLE1, AT2G37400, AT5G44040,
AT1G77855, NAC006, AT1G64590, GLYR1, AT5G47980, MIR846, AT3G22421, MIR2111a, AT1G12790, UGT78D2, UK/UPRT1, AT1G22100, FYPP3, EXPA8, AT4G31890, AT3G17550, AT5G48270, AT3G03570, AT2G33420, AT5G10770, HMT2, AT5G44050, AT5G15940, DiT1, STP12,
SLP2, AT1G73400, EIF3C, AT1G13810, AT2G19080, AT5G16450, AT3G20280, AT1G24040, WRKY54, AT3G02760, DHS1, AT3G44006, AT4G16475, AT2G40095, PYL3, AT1G74929, NAC023, AT5G05795, AT1G34640, AT3G15070, AT4G13580, AT1G53610, REV, AT5G46040, MIR162a,
AT1G66130, AT2G43930, MIR399b, ARFB1C, AT2G01100, AT1G01910, AT1G33910, AT3G55485, WIP1, TAAC, AT5G64572, AT3G49540, AT4G33140, AT2G05600, AT4G24780, BOR1, PI4K GAMMA 7, AT4G19112, VPS20.1, AT4G23530, RAB11c, HTA8, AT4G14385, AT5G35950, AT1G02550,
AT5G03110, CTEXP, AT3G14260, AT5G47740, ARF3, AT5G48430, SCRL23, AT2G37240, AT5G04045, AT4G37225, AT2G21250, AT3G30160, TAO1, AT1G33850, CYP735A2, AT4G12940, RTFL7, AT3G25840, AT5G06670, AT2G38300, AT1G03545, AT4G34090, AT1G14250, AT1G16020, CLC-F,
AT5G64880, AT5G46871, CLPB2, ATI2, AT4G32060, AT1G07940, ZFN2, AT5G40020, PSAD-2, AT4G15020, SNRK2.10, APC2, GPX6, AT3G48030, ATL8, AT3G45090, UBQ7, OXS3, AT2G16225, AT4G20350, TBP1, ELP6, U6-26, AT1G50140, AT3G28490,
AT1G01310, GSTF3, AT2G39790, CXE17, SEC8, AT5G09225, GATA6, AT2G43139, AT3G24420, AT5G06560, AT4G35500, AT5G22780, GLR3.4, AT5G58830, AT1G03935, D6PKL2, SWA1, AT1G20225, AT5G14330, AT2G08986, AT5G63120, AT5G61400, MSL2, AT4G00525, KEA1,
AT1G33710, AT4G13060, AKR2, AT1G66500, RR16, MIR157c, AT3G15650, AT2G29150, AT1G19750, BLH4, CYP72A9, AT4G08230, CBL7, CRK10, BRG1, RS41, AT1G33880, AT1G53040, AT1G72125, AT5G23850, ATSPS4F, AT3G62110, MYB41, RNS2, AT5G53140,
AT3G53930, CCS52A2, COBL11, ELO1, AT4G18596, AT5G05240, AT1G69520, ASE3, AT5G28320, AT1G18485, AT3G11230, AT4G17000, AT5G67390, AT1G17285, AT5G52882, AT5G64910, DCP1, AT1G29580, DAZ3, AT2G33170, AT3G46901, GSTF4, AT1G08005, AT4G15475, AT5G43520,
AT3G07300, RER1, AT4G10507, AT4G33540, AT1G26580, AT2G20050, SNF7.1, SKIP4, RGF3, AT1G71360, AT4G14020, AT4G20362, NIP1;2, AT5G24350, AT1G61420, AT1G10880, AT1G49975, AT1G35537, AT5G53310, AT3G19330, AT5G61260, AT1G65710, AT3G63510, AT1G62350, CYP51G1,
MEE12, AT1G05320, AT3G62820, AT5G37670, SRS3, AT3G23350, AIP3, AT1G67020, AT1G54950, RAPTOR2, AT5G39430, AT5G02080, AT1G62420, AT2G43141, AT4G08035, HB-7, ATL4H, AT2G37700, AT4G15660, AT5G01160, CHX6A, AT3G53470, AT5G48050, AtHB23, AT1G28850,
QUL1, AT1G04470, AT1G19373, MAPKKK13, AT3G53990, AT4G28670, RABG3A, AT3G43250, AT5G04980, AT1G05950, AT5G61360, SUS5, AT1G60370, AT2G27160, HD2B, AT1G45234, AT5G56440, AT5G44562, MRL7, AT2G35470, AT1G15230, AT3G02610, AT3G29140, AT1G54380, PR5K,
PUM22, AT5G02890, TRP1, AT2G21550, LHCA1, AT5G37380, RLK4, AT4G17960, AT5G26617, AT5G62060, CRCK1, AT4G19430, CYP709B1, AT3G62380, AT5G54540, MIF2, MIR778, MENG, AT5G18730, AT5G65480, ETP1, CPK21, AT3G09975, PP2C74, AT5G37920,
PEN1, CYCB1;5, NUDT24, AT5G17780, AT3G25572, AT3G29635, AT1G60560, AT3G56480, AT5G05790, AT5G41120, AT4G01335, AT2G19960, AT1G29200, AT1G23140, GH9A3, RSH2, AT2G40500, AT3G60790, AT1G72660, AT2G46190, AT1G26640, RNS1, HVA22F, TPI, PP2-B1,
AT5G38030, AT2G04650, REME1, AT3G17152, AT2G47550, AT5G14730, ZYP1a, IPS1, AT1G01810, RGF4, IGPD, TTL, TPP, STZ, PRA1.B4, SWEET13, SCPL9, HIR2, AT4G00990, APT5, AT5G46680, WRKY45, PUB22, AT2G16030, GLR2,
YUC2, TRM34, AT1G74440, AT2G39490, DREB1A, AT5G47420, AT1G22403, HTA7, AT1G34070, AT1G17147, MIR827, PLC5, AT1G55200, AT4G18380, AT1G20460, AT2G05760, DTX1, CYP86B1, AT2G43371, AT3G19850, AT1G09520, AT5G19120, PFA-DSP3, ATL2, FRD3,
AT5G35960, PAPS3, AT4G03250, AT1G18820, PRK6, PAP28, AT3G51730, AT1G33415, AT2G46490, AT1G80140, MIR399c, AHA10, AT2G19910, KCS12, AT2G43530, CYP724A1, AT4G14390, AT2G40650, PHL1, AFR, AT4G37235, AT5G09890, AT5G04680, AARE, AT1G72550,
AT3G06200, CRD1, MCCB, AT1G15405, AT3G52535, NFD3, FDM1, AT1G27350, PHT1;6, AT1G45545, MCD1, GLIP7, GASA3, WRKY65, NAP, AT3G48060, AT4G10720, AT2G38365, AT3G41761, NF-YC9, AT5G35230, AT5G03995, TOE2, GAE3, AT1G21830,
AT3G54910, SLAH4, AT2G24020, AT4G02200, LCAT3, NEDD1, FIP1, AT4G13230, AT5G41100, AT1G23690, AT4G14305, AT4G18740, AT3G19320, AT1G45236, AT5G32613, AT2G23790, AT4G04360, AT3G19650, AT5G09630, RUP2, AT4G23620, FBP, ENP, STY2, AT3G30769,
FPS2, AT4G18870, AT5G05960, GAUT13, AT1G11500, AT5G04380, GDPD4, RAN2, SPS2, AT1G23660, AT3G50210, PTR6, AT1G57906, DUT1, AT5G26730, PAP11, AT5G08570, FMO, AT2G18917, AT2G40390, RALFL2, SUV2, AT1G76640, AT1G16810, AT4G10430,
COR413-PM2, MIR156g, ARI1, MAC5B, HEMA1, AT5G54820, PECT1, PSD2, AT3G21360, MYB51, AT1G43145, AT3G17540, LHCA4, QUA3, AT4G15640, AT4G15810, TIM23-2, NRT2.4, AT5G17140, AT1G21070, AT1G17500, EYE, AT5G53048, RAB7A, SQD2,
AT5G18200, SAUR28, PME1, AT2G34110, AT3G53400, AT3G13898, AT1G65720, AT3G53611, AT3G53440, AT1G72530, FLA18, AGL82, AT4G17180, AT3G12590, AT2G47350, AT1G34041, AT4G34550, ENODL22, ALG10, AHP3, SYP23, LWD2, PRA1.A2, TMT2, SLY2,
AT1G36150, UMAMIT14, PQL3, AT1G20950, AT5G25475, SCL5, AT1G20800, UMAMIT19, ATSPO11-1, AT5G42570, AT4G05310, AT5G51110, AT5G21125, MIR169e, AT5G60270, AT3G47070, SCPL49, AT2G36632, AT4G27090, AT2G23910, AT1G23670, AT1G77885, AT1G12290, AT4G20430, HEMC,
AT1G78280, UBC33, SRC2, AT5G17795, AT4G37685, AT3G22210, AT4G13190, AT3G49744, AT1G73440, AT3G58720, LCR2, AT1G70950, AT2G35310, GAMMA-H2AX, WRKY31, DUR3, AT4G03600, AT1G11710, AT2G09795, AT5G49390, AT2G15280, AT4G16195, AT4G33380, GIL1, AT1G35780,
AT2G44280, AT5G16300, AT5G26146, AT5G09345, AT3G43110, AT4G11770, AT3G27220, AT3G59320, AT3G58330, MYB22, AT5G61620, BAM3, IGMT2, AT2G35480, HSI2, AT3G24180, AT3G46086, PLDALPHA2, AT1G62045, PFA-DSP4, AT3G49510, RALFL9, SUVH1, AT5G36228, HTR12,
AT2G37195, AT3G08000, ATG3, GSR 1, AT5G12100, AT2G23171, AGL105, ABCC15, PUT4, AT1G70944, AT2G45126, LYM3, AT4G25160, AT1G10095, AT3G03320, EMB2757, AT2G46787, NAI1, AT3G20900, AT4G11750, BHLH100, TTN1, ZIP8, AT2G22730, AT5G44260,
AT5G56452, AT5G42840, AT4G12230, AT3G50022, AT3G51220, MIR395f, GDPD6, SWEET1, SLD5, KAK, AT2G02148, AT5G52080, AT1G02540, AT3G13030, PUP9, STIPL1, AT5G60350, XIG, LST8-2, HCF153, LGT8, SHA1, AT1G19500, ROC1, AT3G59500,
HBP5, ZW18, CDT1B, AT2G38550, AT2G07687, AT5G11480, CAD1, AT3G58520, CKL6, AT2G11271, AT1G22800, AT1G51430, CRF8, AT1G19200, ACX3, AT4G37560, AT1G18810, AT1G63750, AT4G35750, PMAT1, AT3G54802, AT2G38646, AT2G22620, AT1G72030, AT1G80930,
AT2G43465, AT1G70900, UBC22, ERF15, AT1G03650, AT4G10080, ACT4, AT1G60570, AT4G21215, Mfl1, GAT1_2.1, AT2G43860, AT5G51740, RPN12b, AT5G18750, APK4, NIT1, AT5G20160, AT5G61970, MIR169l

Regulon: AT2G01060 binding targets
Family: G2like
Product: myb-like HTH transcriptional regulator family protein
GEO sample: GSM1925306
